oxidative DNA demethylase activity (GO:0035516)
Homo sapiens, miEAA, GO Annotations indirect mature

microRNAs (67):
hsa-miR-10a-5p, hsa-miR-30b-3p, hsa-miR-3662, hsa-miR-335-3p, hsa-miR-942-5p, hsa-miR-6878-5p, hsa-miR-153-5p, hsa-miR-1266-3p, hsa-miR-6801-5p, hsa-miR-7977, hsa-miR-1972, hsa-miR-10b-5p, hsa-miR-4695-5p, hsa-miR-676-5p, hsa-miR-98-5p, hsa-miR-6732-3p, hsa-miR-3122, hsa-miR-6873-3p, hsa-miR-6788-5p, hsa-miR-607, hsa-miR-6513-5p, hsa-miR-6731-5p, hsa-miR-6780a-5p, hsa-miR-450a-1-3p, hsa-miR-3913-5p,
hsa-miR-4768-5p, hsa-let-7b-5p, hsa-miR-6779-5p, hsa-miR-212-3p, hsa-miR-4738-5p, hsa-miR-1323, hsa-miR-26b-5p, hsa-miR-4762-5p, hsa-miR-3928-5p, hsa-miR-4650-5p, hsa-miR-3689c, hsa-miR-5696, hsa-miR-127-5p, hsa-miR-30c-1-3p, hsa-miR-1233-3p, hsa-miR-193b-3p, hsa-miR-4641, hsa-miR-132-3p, hsa-miR-548o-3p, hsa-miR-6883-3p, hsa-miR-4768-3p, hsa-miR-5587-5p, hsa-miR-1225-3p, hsa-miR-3689a-3p, hsa-miR-6807-5p,
hsa-miR-3671, hsa-miR-4266, hsa-miR-6134, hsa-miR-4729, hsa-miR-887-5p, hsa-miR-6833-3p, hsa-miR-6806-3p, hsa-miR-1305, hsa-miR-30c-2-3p, hsa-miR-4743-5p, hsa-miR-4779, hsa-miR-92a-3p, hsa-miR-8060, hsa-miR-1273h-5p, hsa-miR-378a-5p, hsa-miR-8085, hsa-miR-3689b-3p
